Kinome_1199
Homo sapiens, Probes & Drugs

Targets (100):
- ABL1 (ABL proto-oncogene 1, non-receptor tyrosine kinase): biochemical pActivity 6.3
- AKT2 (AKT serine/threonine kinase 2): biochemical pActivity 5.3
- AKT3 (AKT serine/threonine kinase 3): biochemical pActivity 5.1
- AURKB (aurora kinase B): biochemical pActivity 8.4
- BLK (BLK proto-oncogene, Src family tyrosine kinase): biochemical pActivity 6.4
- BRSK1 (BR serine/threonine kinase 1): biochemical pActivity 6.1
- BTK (Bruton tyrosine kinase): biochemical pActivity 6.3
- CAMK2D (calcium/calmodulin dependent protein kinase II delta): biochemical pActivity 6.2
- CAMK2G (calcium/calmodulin dependent protein kinase II gamma): biochemical pActivity 5.8
- CDK1 (cyclin dependent kinase 1): biochemical pActivity 7.1
- CDK2 (cyclin dependent kinase 2): biochemical pActivity 7.1
- CDK5 (cyclin dependent kinase 5): biochemical pActivity 6.8
- CDK9 (cyclin dependent kinase 9): biochemical pActivity 7.4
- CHEK1 (checkpoint kinase 1): biochemical pActivity 5.9
- CHEK2 (checkpoint kinase 2): biochemical pActivity 6.6
- CLK2 (CDC like kinase 2): biochemical pActivity 6.8
- CLK4 (CDC like kinase 4): biochemical pActivity 7.9
- CSF1R (colony stimulating factor 1 receptor): biochemical pActivity 6.3
- CSNK1A1 (casein kinase 1 alpha 1): biochemical pActivity 6.3
- CSNK1D (casein kinase 1 delta): biochemical pActivity 6.8
- CSNK1G1 (casein kinase 1 gamma 1): biochemical pActivity 7.0
- CSNK1G2 (casein kinase 1 gamma 2): biochemical pActivity 7.3
- CSNK1G3 (casein kinase 1 gamma 3): biochemical pActivity 6.8
- CSNK2A1 (casein kinase 2 alpha 1): biochemical pActivity 7.6
- DAPK3 (death associated protein kinase 3): biochemical pActivity 7.0
- DYRK1A (dual specificity tyrosine phosphorylation regulated kinase 1A): biochemical pActivity 7.5
- DYRK3 (dual specificity tyrosine phosphorylation regulated kinase 3): biochemical pActivity 6.8
- DYRK4 (dual specificity tyrosine phosphorylation regulated kinase 4): biochemical pActivity 6.5
- EGFR (epidermal growth factor receptor): biochemical pActivity 6.5
- EPHA2 (EPH receptor A2): biochemical pActivity 6.2
- ERBB2 (erb-b2 receptor tyrosine kinase 2): biochemical pActivity 6.1
- ERBB4 (erb-b2 receptor tyrosine kinase 4): biochemical pActivity 6.4
- FER (FER tyrosine kinase): biochemical pActivity 7.5
- FES (FES proto-oncogene, tyrosine kinase): biochemical pActivity 8.0
- FGFR1 (fibroblast growth factor receptor 1): biochemical pActivity 6.5
- FGFR3 (fibroblast growth factor receptor 3): biochemical pActivity 6.6
- FLT1 (fms related receptor tyrosine kinase 1): biochemical pActivity 6.7
- FLT3 (fms related receptor tyrosine kinase 3): biochemical pActivity 6.9
- FRK (fyn related Src family tyrosine kinase): biochemical pActivity 7.2
- GSK3A (glycogen synthase kinase 3 alpha): biochemical pActivity 8.4
- GSK3B (glycogen synthase kinase 3 beta): biochemical pActivity 8.1
- HIPK2 (homeodomain interacting protein kinase 2): biochemical pActivity 7.9
- HIPK4 (homeodomain interacting protein kinase 4): biochemical pActivity 7.7
- IGF1R (insulin like growth factor 1 receptor): biochemical pActivity 6.5
- INSR (insulin receptor): biochemical pActivity 6.5
- IRAK1 (interleukin 1 receptor associated kinase 1): biochemical pActivity 7.1
- IRAK4 (interleukin 1 receptor associated kinase 4): biochemical pActivity 6.7
- JAK2 (Janus kinase 2): biochemical pActivity 7.4
- JAK3 (Janus kinase 3): biochemical pActivity 7.7
- KDR (kinase insert domain receptor): biochemical pActivity 6.6
- LCK (LCK proto-oncogene, Src family tyrosine kinase): biochemical pActivity 6.4
- MAP3K20 (mitogen-activated protein kinase kinase kinase 20): biochemical pActivity 5.6
- MAP4K2 (mitogen-activated protein kinase kinase kinase kinase 2): biochemical pActivity 8.3
- MAP4K4 (mitogen-activated protein kinase kinase kinase kinase 4): biochemical pActivity 6.9
- MAP4K5 (mitogen-activated protein kinase kinase kinase kinase 5): biochemical pActivity 7.1
- MAPK1 (mitogen-activated protein kinase 1): biochemical pActivity 5.8
- MAPK12 (mitogen-activated protein kinase 12): biochemical pActivity 7.4
- MAPK13 (mitogen-activated protein kinase 13): biochemical pActivity 7.2
- MAPK8 (mitogen-activated protein kinase 8): biochemical pActivity 7.78
- MAPK9 (mitogen-activated protein kinase 9): biochemical pActivity 8.6
- MAPKAPK2 (MAPK activated protein kinase 2): biochemical pActivity 5.2
- MARK3 (microtubule affinity regulating kinase 3): biochemical pActivity 6.3
- MET (MET proto-oncogene, receptor tyrosine kinase): biochemical pActivity 6.7
- MINK1 (misshapen like kinase 1): biochemical pActivity 7.0
- MKNK2 (MAPK interacting serine/threonine kinase 2): biochemical pActivity 6.7
- NEK2 (NIMA related kinase 2): biochemical pActivity 5.6
- NEK4 (NIMA related kinase 4): biochemical pActivity 7.9
- NTRK1 (neurotrophic receptor tyrosine kinase 1): biochemical pActivity 6.1
- NTRK3 (neurotrophic receptor tyrosine kinase 3): biochemical pActivity 6.2
- PAK4 (p21 (RAC1) activated kinase 4): biochemical pActivity 5.5
- PBK (PDZ binding kinase): biochemical pActivity 5.7
- PDPK1 (3-phosphoinositide dependent protein kinase 1): biochemical pActivity 7.1
- PHKG2 (phosphorylase kinase catalytic subunit gamma 2): biochemical pActivity 5.7
- PIM1 (Pim-1 proto-oncogene, serine/threonine kinase): biochemical pActivity 7.2
- PIM2 (Pim-2 proto-oncogene, serine/threonine kinase): biochemical pActivity 6.9
- PKN2 (protein kinase N2): biochemical pActivity 6.7
- PLK1 (polo like kinase 1): biochemical pActivity 6.8
- PLK3 (polo like kinase 3): biochemical pActivity 7.6
- PLK4 (polo like kinase 4): biochemical pActivity 7.9
- PRKAA1 (protein kinase AMP-activated catalytic subunit alpha 1): biochemical pActivity 6.3
- PRKACA (protein kinase cAMP-activated catalytic subunit alpha): biochemical pActivity 5.4
- PRKCD (protein kinase C delta): biochemical pActivity 5.9
- PRKCG (protein kinase C gamma): biochemical pActivity 5.7
- PRKD2 (protein kinase D2): biochemical pActivity 7.3
- PRKD3 (protein kinase D3): biochemical pActivity 7.8
- RET (ret proto-oncogene): biochemical pActivity 7.2
- ROCK1 (Rho associated coiled-coil containing protein kinase 1): biochemical pActivity 6.7
- ROCK2 (Rho associated coiled-coil containing protein kinase 2): biochemical pActivity 6.6
- ROS1 (ROS proto-oncogene 1, receptor tyrosine kinase): biochemical pActivity 7.1
- RPS6KA3 (ribosomal protein S6 kinase A3): biochemical pActivity 6.7
- RPS6KB1 (ribosomal protein S6 kinase B1): biochemical pActivity 6.2
- SGK2 (serum/glucocorticoid regulated kinase 2): biochemical pActivity 6.3
- SLK (STE20 like kinase): biochemical pActivity 7.3
- SRC (SRC proto-oncogene, non-receptor tyrosine kinase): biochemical pActivity 5.9
- SRPK1 (SRSF protein kinase 1): biochemical pActivity 5.8
- STK17A (serine/threonine kinase 17a): biochemical pActivity 7.4
- STK3 (serine/threonine kinase 3): biochemical pActivity 6.4
- SYK (spleen associated tyrosine kinase): biochemical pActivity 7.5
- TAOK1 (TAO kinase 1): biochemical pActivity 7.1
- TYK2 (tyrosine kinase 2): biochemical pActivity 7.5
